GO term: response to gravity
Species: Arabidopsis thaliana
Database: Gene Ontology annotations
Description: Any process that results in a change in state or activity of a cell or an organism (in terms of movement, secretion, enzyme production, gene expression, etc.) as a result of a gravitational stimulus.
Identifier: GO:0009629
Synonyms: response to gravitational stimulus
Parent terms: is a response to abiotic stimulus
Child terms with annotated genes: detection of gravity (4); gravitropism (100); cellular response to gravity (3)
Aspect: biological process
Evidence codes: IDA direct assay; IEA electronic annotation; IEP expression pattern; IMP mutant phenotype

Genes annotated directly (11):
- MYB22 (myb domain protein 22): involved in, IEA
- MYB100 (myb domain protein 100): involved in, IEA
- MEK1 (MAP kinase/ ERK kinase 1): involved in, IDA PMID:41722776
- AT1G21630 (Calcium-binding EF hand family protein): involved in, IDA PMID:41722776
- GSTU20 (glutathione S-transferase TAU 20): involved in, IEP PMID:23281391
- THAS1 (thalianol synthase 1): involved in, IEP PMID:21252258
- RCP1 (root cap 1 (RCP1)): acts upstream of or within, IMP PMID:10536027
- MYB88 (myb domain protein 88): involved in, IMP PMID:26578169; IEA
- AT1G72160 (Sec14p-like phosphatidylinositol transfer family protein): involved in, IDA PMID:41722776
- TT4 (Chalcone and stilbene synthase family protein): acts upstream of or within, IMP PMID:16489132
- FLP (Duplicated homeodomain-like superfamily protein): involved in, IMP PMID:26578169; IEA

Further genes annotated to more specific terms (105):
IAA20, VAM3, NPY3, 5PTASE13, AT5G66815, PID, AT2G32130, AT2G17990, AT2G36810, AT1G53380, PGM, RGF4, AT1G16510, IAA7, IAA31, D6PK, AT3G14870, AT4G36100, TSA1, AT4G35987, NPY5, AT1G72490, EIR1, SGR2, TUA4,
PIL5, AT3G60680, RAC3, CPI1, PIN4, RGF9, CYP705A22, SNX1, SCR, NPY2, NTMC2T4, AT1G42430, RHA1, MEE3, WAVH2, IDD14, TOR, AT3G26490, AT4G32460, AT2G45260, SGR9, AT3G48550, SGR4, VPS41, ABCB19,
GIL1, SPK1, NPY4, PIN1AT, IDD16, EHB1, TUA6, WAVH1, ABP1, NPH4, AT2G30380, AT3G08570, UNE1, EXO70A3, PHYB, PIN3, AT5G14090, ZIFL1, PLA2-BETA, GLP9, PIN1, AT5G47800, EGY1, GRV2, AT3G27025,
UNE10, AT4G33320, AT5G49665, AT4G34080, HY5, ZIP4, RGF6, TUA3, AT3G44610, ABCB4, AT5G15725, PIN7, TAA1, GLR3.3, PHYA, SHW1, IAA30, TAR2, AT1G17400, AUX1, CYP705A5, PIP5K2, PKS1, SGR5, ENP,
EB1B, ARG1, AT1G67900, AT2G16005, AT1G19115
